# UUC codon-amino acid adaptor activity

Organism: Drosophila melanogaster
Source: Gene Ontology annotations
Aspect: molecular function
Evidence codes: ISM sequence model

A triplet codon-amino acid adaptor activity that recognizes a UUC codon.

Genes annotated directly (9):
- mt:tRNA:Phe-GAA (mitochondrial transfer RNA:Phenylalanine-GAA): enables, ISM PMID:18957446
- tRNA:Phe-GAA-1-2 (transfer RNA:Phenylalanine-GAA 1-2): enables, ISM PMID:26673694
- tRNA:Phe-GAA-1-5 (transfer RNA:Phenylalanine-GAA 1-5): enables, ISM PMID:26673694
- tRNA:Phe-GAA-1-7 (transfer RNA:Phenylalanine-GAA 1-7): enables, ISM PMID:26673694
- tRNA:Phe-GAA-1-6 (transfer RNA:Phenylalanine-GAA 1-6): enables, ISM PMID:26673694
- tRNA:Phe-GAA-1-8 (transfer RNA:Phenylalanine-GAA 1-8): enables, ISM PMID:26673694
- tRNA:Phe-GAA-1-1 (transfer RNA:Phenylalanine-GAA 1-1): enables, ISM PMID:26673694
- tRNA:Phe-GAA-1-3 (transfer RNA:Phenylalanine-GAA 1-3): enables, ISM PMID:26673694
- tRNA:Phe-GAA-1-4 (transfer RNA:Phenylalanine-GAA 1-4): enables, ISM PMID:26673694

Identifier: GO:0033402
Synonyms: TTC codon-amino acid adaptor activity
Parent terms: is a triplet codon-amino acid adaptor activity
